PROCATEROL
Homo sapiens, Probes & Drugs

Targets (16):
- HIF1A (hypoxia inducible factor 1 subunit alpha): biochemical pActivity 5.6
- DRD2 (dopamine receptor D2): cellular pActivity 4.07
- CYP2C9 (cytochrome P450 family 2 subfamily C member 9): biochemical pActivity 4.9
- CYP2C19 (cytochrome P450 family 2 subfamily C member 19): biochemical pActivity 4.9
- LMNA (lamin A/C): biochemical pActivity 6.05
- TSHR (thyroid stimulating hormone receptor): biochemical pActivity 7.9
- CYP1A2 (cytochrome P450 family 1 subfamily A member 2): biochemical pActivity 4.4
- ADRB1 (adrenoceptor beta 1): biochemical pActivity 4.77
- PTGS2 (prostaglandin-endoperoxide synthase 2): biochemical pActivity 5.06
- MEN1 (menin 1): biochemical pActivity 4.45
- KMT2A (lysine methyltransferase 2A): biochemical pActivity 4.45
- CYP2D6 (cytochrome P450 family 2 subfamily D member 6 (gene/pseudogene)): biochemical pActivity 4.5
- KDM4E (lysine demethylase 4E): biochemical pActivity 4.43
- ADRB2 (adrenoceptor beta 2): agonist; biochemical pActivity 7.76; cellular pActivity 7.48; drug target
- FFP: biochemical pActivity 4.1
- GAA (alpha glucosidase): biochemical pActivity 5.2
